Disease: Galloway-Mowat syndrome 8
Species: Rattus norvegicus
Database: Alliance of Genome Resources disease annotations
Description: A Galloway-Mowat syndrome characterized by impaired psychomotor development, poor overall growth with microcephaly, and early-onset progressive nephrotic syndrome associated with focal segmental glomerulosclerosis on renal biopsy that has material basis in homozygous mutation in the NUP133 gene on chromosome 1q42.
Identifier: DOID:0061291
Synonyms: GAMOS8
Parent terms: is a autosomal recessive disease; is a Galloway-Mowat syndrome
Evidence codes: IEA electronic annotation

Associated genes (1):
- Nup133 (nucleoporin 133): implicated via orthology, IEA based on NUP133 (Hsa)
